mitophagy by internal vacuole formation
Gallus gallus, Gene Ontology annotations

The process in which cells degrade mitochondria by inducing a vacuole-like structure which directly engulfs and degrades the unhealthy mitochondria by accumulating lysosomes.

Identifier: GO:0035695
Parent terms: is a autophagy of mitochondrion
Aspect: biological process
Evidence codes: IBA biological aspect of ancestor; IEA electronic annotation

Genes annotated directly (1):
- SPATA18 (spermatogenesis associated 18): involved in, IBA; IEA
